Organism: Candida tropicalis MYA-3404
Source: Gene Ontology annotations
Aspect: biological process
Evidence codes: IEA electronic annotation

Genes annotated directly (1):
- CTRG_01132 (uncharacterized protein): acts upstream of or within, IEA

GO term: symbiont defense to host-produced reactive oxygen species
A process in which a symbiont alters or subverts either the host signal transduction pathways leading to the production of reactive oxygen species as part of the host innate immune response.
Identifier: GO:0052164
Synonyms: evasion or tolerance by organism of host-produced reactive oxygen species; evasion or tolerance by organism of reactive oxygen species produced during host defense response; evasion or tolerance by symbiont of host-produced reactive oxygen species; evasion or tolerance of defense-related host metabolic burst; evasion or tolerance of defense-related host oxidative burst; evasion or tolerance of defense-related host respiratory burst
Parent terms: is a cellular response to oxidative stress; is a symbiont-mediated perturbation of host innate immune response
